juvenile polyposis syndrome
Rattus norvegicus, Rat Genome Database disease ontology annotations

A gastrointestinal system disease that is characterized by predisposition to hamartomatous benign polyps in the gastrointestinal tract, specifically in the stomach, small intestine, colon, and rectum.

Identifier: DOID:0050787
Synonyms: BMPR1A-related juvenile polyposis; familial polyposis of entire gastrointestinal tract; GENERALIZED JUVENILE POLYPOSIS/JUVENILE POLYPOSIS COLI; JIP; JPS; juvenile intestinal polyposis
Parent terms: is a autosomal dominant disease; is a Cronkhite-Canada syndrome; is a Hereditary Neoplastic Syndromes
Child terms with annotated genes: juvenile polyposis-hereditary hemorrhagic telangiectasia syndrome (1)
Evidence codes: ISO sequence orthology; ISS sequence or structural similarity

Genes annotated directly (6):
- Slc12a1 (solute carrier family 12 member 1): ISO from ClinVar PMID:25741868
- Eng (endoglin): ISO from ClinVar PMID:28492532
- Glud1 (glutamate dehydrogenase 1): ISO from ClinVar PMID:16287957
- Bmpr1a (bone morphogenetic protein receptor type 1A): ISO from CTD; ISO from OMIM; ISO from ClinVar PMID:10881198; 2 more
- Stk11 (serine/threonine kinase 11): ISO from ClinVar PMID:25186627; ISO from ClinVar PMID:25741868
- Smad4 (SMAD family member 4): ISO from CTD; ISO from OMIM; ISO from ClinVar PMID:10398437; 4 more
